GO term: branched-chain alpha-ketoacid dehydrogenase complex
Species: Caenorhabditis elegans
Database: Gene Ontology annotations
Description: A multi-enzyme complex that catalyzes the oxidative decarboxylation of branched-chain alpha-ketoacids derived from L-leucine, L-isoleucine, and L-valine to branched-chain acyl-CoAs. The complex comprises multiple copies of three enzymes referred to as E1, E2 and E3: branched-chain alpha-ketoacid dehydrogenase (E1, a heterotetramer of two alpha and two beta subunits), dihydrolipoyl transacylase (E2), and dihydrolipoamide dehydrogenase (E3). Additional proteins may also be present.
Identifier: GO:0160157
Synonyms: BCKD complex; BKDH complex
Parent terms: is a alpha-ketoacid dehydrogenase complex; is a transferase complex
Aspect: cellular component
Evidence codes: IBA biological aspect of ancestor

Genes annotated directly (3):
- bckd-1A (2-oxoisovalerate dehydrogenase subunit alpha;2-oxoisovalerate dehydrogenase subunit alpha, mitochondrial): part of, IBA
- bckd-1B (2-oxoisovalerate dehydrogenase subunit beta, mitochondrial): part of, IBA
- dbt-1 (Lipoamide acyltransferase component of branched-chain alpha-keto acid dehydrogenase complex, mitochondrial): part of, IBA
